Organism: Macaca mulatta
Source: Gene Ontology annotations
Aspect: biological process
Evidence codes: IEA electronic annotation

Genes annotated directly (1):
- PHOX2B (paired like homeobox 2B): involved in, IEA

Further genes annotated to more specific terms (47):
ABCA3, ALDH1A3, ANO1, BAG6, BLOC1S6, BMP2, BMP4, BMPR2, CCDC39, CHD7, CHI3L1, CLDN18, CTSH, CTSZ, DISP1, DNAAF1, EPAS1, ERRFI1, FBN1, FGF10, FGF7, FOXF1, FOXJ1, GRHL2, ITGA3,
LOXL3, MSC, MSX1, NFIB, NKX2-1, NPHP3, PKD1, PKDCC, PROX1, RBP4, SFTPD, SIX1, SIX4, SLC23A1, SMCHD1, SOX11, STRA6, TBX2, TCF21, WNT11, YWHAZ, ZIC3

GO term: respiratory system development
The progression of the respiratory system over time from its formation to its mature structure. The respiratory system carries out respiratory gaseous exchange.
Identifier: GO:0060541
Parent terms: is a system development; is a animal gross anatomical part developmental process
Child terms with annotated genes: lung development (37); nose development (7); trachea development (2); diaphragm development (4)
